Gene set: SORBS2
Species: Homo sapiens
Database: Enrichr library Enrichr Submissions TF-Gene Coocurrence
Set type: genes that most often occur with a transcription factor in gene lists submitted by users
Resource: http://amp.pharm.mssm.edu/Enrichr

Genes (299):
SPTBN1 HOOK2 TRIM2 PLOD2 TNC COL18A1 GASK1B SERPINE1 VLDLR CCND1 DMD PRKCB AQP1 IGF1R COL1A2 PDLIM3 DPYSL3 NEXN PLCB1 SERPINB8 SOX9 COL1A1 TGFBI CCND2 HOOK1
TRAF3 NDRG2 GJA1 CRYAB EGFR SYNE2 ITGA6 PDLIM1 FHL1 ROBO1 PALLD PPARGC1A SEMA5A SORBS1 PRUNE2 FBXO32 SERPINE2 FAT1 TAGLN FOXP1 CCL2 CCDC80 PRNP GAS7 FSTL1
NUAK1 SFRP1 HSPB1 SLIT2 DKK3 ATP1B1 RORA CPE DDR2 FN1 NBEA NIBAN1 PLCB4 NRXN1 COBL AURKB MEIS2 PDLIM5 EGR1 RGS4 VIM BHLHE40 CD9 ARID5B SULF1
NAV3 LPL ID2 CRIM1 KIAA1217 NRP1 CCN2 FGFR2 TINAGL1 DCN SELENOP SVIL KLF6 ALDH1A1 FHOD3 CAMK2D HDAC9 NID1 PDK4 NEDD9 SYNPO CAVIN2 CDH13 ZEB2 IRS1
PTPRD SPARC IGFBP3 FOS PDZD2 CDKN1A CELF2 SPP1 CXCL10 PTPRM RHOB GRB14 NCALD NREP AUTS2 SEMA6A FZD9 LIMCH1 PIK3R1 ANK3 MGST1 PRKCA CYFIP2 TNS1 AHNAK
UTRN SYNM DPYSL2 PDE4D FLNC SMIM29 ENPP2 C3 CRIP2 SEMA3C POLR1G ATP2B4 CD44 MYL9 ACTN1 COL4A1 PMEPA1 MRTFA EFEMP1 COL5A1 IGFBP5 TACC2 CYP1B1 ANXA1 LTBP1
TGFB2 MEF2C ANXA2 SORL1 CD36 TPM1 PRICKLE2 PTPRF ITPR1 EPAS1 THBS1 NRCAM TNIK NFIA IGFBP7 COL3A1 LRIG1 JUN LIFR PCDH7 PLK2 TNS3 MGLL CXCL12 NEDD4L
ANK2 CELSR1 CKB POSTN PRSS23 PRKCSH PDZRN3 SGK1 GSN NEBL ABAT CACNA1A CDH2 NFIB MTUS1 DLC1 MYO10 LMO7 NRP2 CAV1 SHANK2 SYNE1 EMP1 PDE4B SDC2
TGFBR3 NAV2 NTM APP SOX4 CHD6 DCLK1 KCNMA1 NTRK2 SHROOM3 PSD3 VCAN SLC8A1 ANKRD1 ENC1 SPARCL1 ADGRL2 PDPK1 CGNL1 MATN2 PTPRK ANK1 FRY ADAMTS1 ALCAM
CACNA2D1 CALD1 PHLDB2 NCOA3 CTDSP2 FHL2 COL4A2 FRMD4A CADM1 DTNA NES PLPP3 TCF4 SLC4A4 MACF1 PLXNA2 TXNIP CLU DUSP6 MLF2 MARCKS GRB10 MAP2 FBN1 MICAL2
MAGI1 ABLIM1 PKN1 PAM LPAR1 GPX3 NDRG1 AKAP12 CCN1 LPP KALRN SYTL2 MYO1B TGM2 EFNB2 FGFR1 FLNB KLF4 DUSP1 PTN NCAM1 IQGAP2 MAP1B ZBTB20 PTP4A3
COL12A1 GNAO1 KIT MYOF MYLK CADPS2 MGP MYH10 ENAH DDAH1 PBX1 DST PXDN EPHA4 PCDHB16 SEMA6D DSP TIMP3 RCAN2 KLF9 ACTA2 HHAT TSC22D1 PRG2
